leukotriene biosynthetic process
Macaca mulatta, Gene Ontology annotations

The chemical reactions and pathways resulting in the formation of leukotriene, a pharmacologically active substance derived from a polyunsaturated fatty acid, such as arachidonic acid.

Identifier: GO:0019370
Synonyms: leukotriene anabolism; leukotriene biosynthesis; leukotriene formation; leukotriene synthesis
Parent terms: is a leukotriene metabolic process; is a icosanoid biosynthetic process
Child terms with annotated genes: leukotriene D4 biosynthetic process (1); leukotriene A4 biosynthetic process (1)
Aspect: biological process
Evidence codes: IBA biological aspect of ancestor; IEA electronic annotation

Genes annotated directly (4):
- ALOX5AP (arachidonate 5-lipoxygenase activating protein): involved in, IEA; IBA
- LTA4H (leukotriene A4 hydrolase): involved in, IBA; IEA
- LTC4S (leukotriene C4 synthase): involved in, IEA; IBA
- MGST2 (microsomal glutathione S-transferase 2): involved in, IEA; IBA

Genes annotated directly: involved in, IEA (4):
PRG3, PLA2G5, ALOX5, PLA2G4A

Further genes annotated to more specific terms (1):
LOC720345
